bicellular tight junction assembly
Danio rerio, Gene Ontology annotations

The aggregation, arrangement and bonding together of a set of components to form a tight junction, an occluding cell-cell junction that is composed of a branching network of sealing strands that completely encircles the apical end of each cell in an epithelial sheet.

Identifier: GO:0070830
Synonyms: tight junction formation
Parent terms: is a tight junction assembly; part of apical junction assembly
Aspect: biological process
Evidence codes: IBA biological aspect of ancestor; IEA electronic annotation; IMP mutant phenotype; ISS sequence or structural similarity

Genes annotated directly (5):
- oclna (occludin a): involved in, IEA; IBA
- popdc1 (popeye domain cAMP effector 1): acts upstream of or within, IMP PMID:23019331
- rab13 (RAB13, member RAS oncogene family): involved in, ISS
- si:ch73-61d6.3 (si:ch73-61d6.3): involved in, IEA
- slc39a9 (solute carrier family 39 member 9): involved in, ISS

Genes annotated directly: involved in, IBA (4):
cldn28, marveld2a, marveld2b, oclnb
